EIF3I
Homo sapiens, Harmonizome dataset Pathway Commons Protein-Protein Interactions

eukaryotic translation initiation factor 3, subunit I.  (NCBI Entrez Gene Database, 8668)

Link: http://www.ncbi.nlm.nih.gov/gene/8668
Set type: interacting protein
Association: protein-protein associations from low-throughput or high-throughput protein-protein interaction data
Measurement: association by data aggregation

Genes (1907):
AAK1, AARS1, AASS, ABCB7, ABCD3, ABCE1, ABCF1, ABCF3, ACACA, ACAT1, ACIN1, ACLY, ACO2, ACOT8, ACOT9, ACOX1, ACP1, ACSM3, ACTA1, ACTB, ACTBL2, ACTC1, ACTL6A, ACTN4, ACTR1A,
ACTR2, ACTR3, ADAMTSL4, ADGRB1, ADNP, ADRM1, AFDN, AFG2A, AFG2B, AGBL1, AGK, AGO1, AGO3, AGRN, AHNAK, AIFM1, AIMP1, AIMP2, AK2, AKAP1, AKAP8, AKAP8L, AKR7A2, ALB, ALDH18A1,
ALDH1B1, ALDH3A2, ALDOA, ALG1, ALYREF, ANAPC1, ANAPC2, ANAPC7, ANKHD1, ANKRD17, ANLN, ANP32A, ANP32B, ANXA1, ANXA11, ANXA2, ANXA6, ANXA7, AP1B1, AP1G1, AP2A1, AP2B1, AP2M1, AP2S1, AP3B1,
APBB1IP, API5, APLP1, APOB, APOE, APRT, AQR, ARAP1, ARCN1, ARF4, ARF5, ARF6, ARFGEF2, ARFIP1, ARG1, ARGLU1, ARHGAP32, ARHGEF1, ARHGEF2, ARID1A, ARL1, ARL2, ARNT, ARPC3, ARPC5,
ARR3, ARRB1, ARRB2, ASAH1, ASCC3, ASF1A, ASF1B, ASPH, ASS1, ATAD3A, ATG2A, ATG2B, ATM, ATP1A1, ATP2A2, ATP5F1A, ATP5F1B, ATP5F1C, ATP5F1D, ATP5ME, ATP5MF, ATP5MK, ATP5PB, ATP5PD, ATP5PO,
ATR, ATRX, ATXN10, ATXN2L, AUH, AURKA, AURKB, AZI2, BABAM1, BACH2, BAG2, BAG5, BAG6, BAZ1A, BCAP31, BCAS2, BCL7C, BCLAF1, BCR, BID, BLM, BLVRB, BMP2K, BOLA2, BRD2,
BRD4, BRD7, BRD8, BRIX1, BSG, BTAF1, BTBD8, BUB1, BUB1B, BUB3, BUD23, BUD31, BYSL, BZW1, BZW2, C19orf53, C1QBP, CACYBP, CAD, CALCOCO2, CALD1, CALM1, CALR, CAMK1D, CAMK2D,
CAMK2G, CAMKK2, CAND1, CANX, CAPG, CAPN1, CAPNS1, CAPRIN1, CAPZA1, CAPZB, CARD10, CAT, CAVIN1, CAVIN3, CBL, CBR3, CBX3, CCAR1, CCDC85C, CCDC86, CCDC88C, CCN1, CCNA1, CCNB1, CCNT1,
CCT2, CCT3, CCT4, CCT5, CCT6A, CCT7, CCT8, CD2AP, CD4, CD81, CDC16, CDC20, CDC23, CDC27, CDC42, CDC42EP1, CDC5L, CDC73, CDIPT, CDK1, CDK12, CDK18, CDK2, CDK2AP1, CDK3,
CDK9, CDKN2AIP, CELF1, CELF2, CEPT1, CFAP410, CFL1, CHCHD1, CHCHD2, CHCHD3, CHD1L, CHD3, CHD4, CHD7, CHD8, CHEK1, CHERP, CHLSN, CHMP2A, CHMP4B, CHTF18, CIRBP, CKAP4, CKAP5, CLASP1,
CLEC4G, CLIC1, CLINT1, CLN6, CLP1, CLPB, CLPP, CLPX, CLTA, CLTC, CMAS, CNBP, CNOT1, CNOT10, CNOT12, CNOT3, COASY, COL17A1, COL8A1, COLGALT1, COPA, COPB1, COPB2, COPE, COPG1,
COPG2, COPS3, COPS5, COPS6, CORO1C, COXFA4, CPNE3, CPNE8, CPSF1, CPSF2, CPSF3, CPSF4, CPSF6, CPSF7, CPT1A, CRKL, CRYBG1, CSDE1, CSE1L, CSK, CSN2, CSNK1A1, CSNK2A1, CSNK2A2, CSNK2B,
CSTF1, CSTF2, CSTF3, CTNNA1, CTNND1, CTSD, CTSH, CTTN, CUL1, CUL3, CWC15, CWF19L1, CYB5R3, CYCS, DAP3, DARS1, DARS2, DAZAP1, DBN1, DBR1, DCAF1, DCD, DCTN1, DCTN2, DDA1,
DDB1, DDOST, DDR1, DDRGK1, DDX1, DDX17, DDX18, DDX19A, DDX19B, DDX20, DDX21, DDX23, DDX27, DDX39A, DDX39B, DDX3X, DDX41, DDX42, DDX46, DDX47, DDX5, DDX50, DDX52, DDX54, DDX55,
DDX56, DDX6, DECR1, DEPDC7, DGKE, DGKG, DGKH, DGKZ, DHRS2, DHX15, DHX16, DHX30, DHX57, DHX8, DHX9, DIAPH1, DIAPH3, DIDO1, DIMT1, DIS3, DKC1, DLAT, DLST, DMAP1, DMD,
DNAH3, DNAJA1, DNAJA2, DNAJA3, DNAJA4, DNAJB1, DNAJB11, DNAJB6, DNAJC10, DNAJC13, DNAJC7, DNAJC9, DNM1L, DNM2, DNMT1, DOCK1, DOCK2, DOCK5, DOCK8, DPF2, DPM1, DPY30, DRG1, DSC1, DSG1,
DSP, DST, DTYMK, DUS3L, DYNC1H1, DYNC1I2, DYNC1LI1, DYNC1LI2, DYNLL1, EBNA1BP2, ECPAS, ECT2, EDC4, EEA1, EEF1A1, EEF1A2, EEF1B2, EEF1D, EEF1E1, EEF1G, EEF2, EEFSEC, EFTUD2, EGFR, EHD1,
EHD4, EHHADH, EHMT1, EIF1B, EIF2B4, EIF2D, EIF2S1, EIF2S2, EIF2S3, EIF3A, EIF3B, EIF3C, EIF3CL, EIF3D, EIF3E, EIF3F, EIF3G, EIF3H, EIF3J, EIF3K, EIF3L, EIF3M, EIF4A1, EIF4A2, EIF4A3,
EIF4B, EIF4E, EIF4E2, EIF4EBP3, EIF4ENIF1, EIF4G1, EIF4G2, EIF4G3, EIF4H, EIF5, EIF5B, EIF6, ELAVL1, ELF2, ELOC, ELP1, EMD, EMG1, ENAH, ENO1, EP400, EPB41L1, EPB41L3, EPN1, EPPK1,
EPRS1, EPS15, EPS15L1, EPS8L2, ERAL1, ERCC1, ERCC3, ERCC6L, ERH, ERLIN1, ERP44, ESD, ESF1, ESR1, ESR2, ESRRA, ESRRG, ESYT1, ESYT2, ETF1, ETFA, ETV6, EWSR1, EXOC1, EXOC2,
EXOC3, EXOC4, EXOC5, EXOC7, EXOSC10, EXOSC4, EXOSC5, EXOSC6, EZR, FAF1, FAF2, FAM120A, FAM151B, FANCD2, FANCI, FAR1, FARSB, FASN, FASTKD2, FBL, FBXO22, FBXW7, FBXW8, FEN1, FER,
FERMT1, FERMT3, FGFBP1, FHOD1, FIP1L1, FKBP4, FKBP8, FLG2, FLII, FLNA, FLNB, FLNC, FLOT1, FMR1, FNTA, FOXK1, FOXK2, FSCN1, FUBP1, FUBP3, FUS, FXR1, FYTTD1, G3BP1, G3BP2,
GAK, GALK1, GANAB, GAPDH, GART, GATAD2A, GATAD2B, GCA, GCDH, GCN1, GEMIN4, GEMIN5, GEMIN6, GH1, GLRX3, GLUD1, GMPS, GNA13, GNA14, GNAI2, GNAI3, GNAL, GNAS, GNB1L, GNB3,
GNB4, GNL3, GOLGA2, GOLGA7, GOLGB1, GP1BB, GPC4, GPRC5A, GPS2, GRB2, GRWD1, GSDME, GSK3A, GSK3B, GSN, GSPT1, GSTK1, GSTP1, GTF2B, GTF2I, GTF3C1, GTF3C2, GTF3C3, GTF3C4, GTF3C5,
GTF3C6, GTPBP1, GTPBP10, GTPBP4, GULP1, GVINP1, GYG1, GYS1, H1-1, H1-10, H1-2, H1-3, H1-4, H1-5, H2AC13, H2AJ, H2AX, H2BC13, H2BC15, H2BC17, H2BC21, H2BC7, H3-4, H4C6, HACD3,
HACL2, HADHA, HADHB, HARS1, HASPIN, HAUS7, HAX1, HBA2, HBE1, HBG1, HBG2, HBS1L, HBZ, HDAC1, HDAC2, HDAC6, HDLBP, HEATR1, HEBP1, HECW2, HELLS, HEXIM1, HIC2, HIGD1A, HIP1,
HIP1R, HIRA, HK2, HLA-B, HLTF, HMGA1, HMGB1, HMGB2, HMGB3, HNF4A, HNF4G, HNRNPA0, HNRNPA1, HNRNPA2B1, HNRNPA3, HNRNPAB, HNRNPC, HNRNPD, HNRNPDL, HNRNPF, HNRNPH1, HNRNPH3, HNRNPK, HNRNPL, HNRNPLL,
HNRNPM, HNRNPR, HNRNPU, HNRNPUL1, HNRNPUL2, HP1BP3, HPSE, HRNR, HSD17B10, HSD17B12, HSD17B4, HSP90AA1, HSP90AB1, HSP90B1, HSPA12A, HSPA1B, HSPA4, HSPA4L, HSPA5, HSPA6, HSPA7, HSPA8, HSPA9, HSPB1, HSPBP1,
HSPD1, HSPE1, HSPH1, HTATSF1, HUWE1, HYOU1, IARS1, ICAM1, IDH3A, IDH3B, IDH3G, IDS, IFI16, IFIH1, IGF2BP1, IGF2BP2, IGF2BP3, IGF2R, IGHG1, IGSF8, IK, IKBKE, ILF2, ILF3, ILK,
IMMT, IMP3, IMPDH2, INA, INPPL1, INTS1, INTS12, INTS13, INTS3, INTS6, INTS8, IPO13, IPO4, IPO5, IPO7, IPO9, IQGAP1, IQGAP2, IQGAP3, IRAK1, IRS4, IST1, ITCH, ITGA4, ITGA5,
ITGB4, ITPK1, ITSN2, JUP, KANSL1, KARS1, KCNAB1, KCNAB2, KCTD12, KCTD3, KDELR2, KDM1A, KHDRBS1, KHSRP, KIDINS220, KIF11, KIF21A, KIF27, KIF2A, KIF2C, KIF3A, KIF4A, KIFBP, KIFC1, KLB,
KMT2D, KNL1, KPNA1, KPNA2, KPNA4, KPNB1, KRT1, KRT10, KRT13, KRT14, KRT15, KRT16, KRT17, KRT18, KRT19, KRT2, KRT31, KRT33B, KRT35, KRT36, KRT4, KRT5, KRT6A, KRT6B, KRT7,
KRT73, KRT77, KRT78, KRT8, KRT80, KRT85, KRT9, KTI12, KTN1, LAD1, LAGE3, LAMB1, LAMB2, LAMC1, LARP1, LARP1B, LARP4, LARP4B, LARS1, LAS1L, LCK, LDHA, LDHB, LDLRAP1, LENG9,
LETM1, LGALS1, LGALS3BP, LIG3, LIG4, LIMA1, LIMD1, LIMS1, LIN7C, LMNA, LMNB1, LMO7, LONP1, LRP1, LRPPRC, LRRC1, LRRC40, LRRC47, LRRC59, LRWD1, LSG1, LSM12, LSM14A, LSM2, LSM3,
LSM4, LSM6, LSM7, LUC7L2, LYAR, LYPLA1, LYPLA2, LYPLAL1, LYZ, LZTR1, MACF1, MACROD1, MACROH2A1, MAD1L1, MAD2L1, MAGED1, MAGED2, MAGEE2, MAIP1, MAMDC2, MAP1B, MAP1S, MAP2K2, MAP2K3, MAP2K4,
MAP2K7, MAP3K1, MAP3K11, MAP4, MAP7, MAPK1, MAPK14, MAPK8, MAPKAP1, MAPRE1, MARCKS, MARK1, MARK2, MARK3, MARK4, MARS1, MAT2A, MATR3, MAX, MBD3, MBNL1, MCC, MCM2, MCM3, MCM4,
MCM5, MCM7, MDN1, ME2, MED1, MED12, MED12L, MED16, MED4, MELK, MEMO1, MET, METTL13, METTL18, MGME1, MICOS13, MICU1, MIF, MLEC, MLF2, MLH1, MLKL, MME, MMS19, MOGS,
MORF4L1, MORF4L2, MPG, MPO, MPP2, MPRIP, MRE11, MRM1, MRPL11, MRPL12, MRPL17, MRPL19, MRPL40, MRPL43, MRPL48, MRPL9, MRPS11, MRPS14, MRPS16, MRPS18B, MRPS18C, MRPS2, MRPS22, MRPS23, MRPS27,
MRPS28, MRPS31, MRPS34, MRPS35, MRPS7, MRPS9, MRTO4, MSH2, MSH3, MSH6, MTA1, MTA2, MTA3, MTDH, MTFMT, MTHFD1, MTHFD1L, MTHFD2, MTR, MTREX, MVP, MYBBP1A, MYC, MYH10, MYH9,
MYL12A, MYL6, MYO15B, MYO18A, MYO1C, MYO5C, MYO9A, MYO9B, NAA15, NAA38, NACA, NACC1, NAP1L1, NAPA, NARS2, NASP, NAT10, NBN, NCAPD2, NCAPD3, NCAPG, NCAPH, NCOR1, NCOR2, NDC80,
NDUFA2, NDUFA5, NDUFA8, NDUFAF3, NDUFS1, NDUFS2, NDUFS3, NEK9, NELFB, NELFCD, NELFE, NF1, NFIC, NFKB2, NFU1, NIBAN2, NIP7, NIPBL, NKX1-1, NOA1, NOB1, NOC3L, NOLC1, NONO, NOP10,
NOP14, NOP16, NOP2, NOP53, NOP56, NOP9, NPM1, NQO1, NQO2, NR1H3, NR1I2, NR1I3, NR2C2, NR2F2, NR2F6, NR3C2, NRG1, NSF, NSRP1, NSUN2, NSUN5, NTPCR, NUAK1, NUCLEOLIN, NUDC,
NUDT16, NUDT21, NUF2, NUFIP2, NUMA1, NUP107, NUP133, NUP153, NUP155, NUP188, NUP205, NUP210, NUP214, NUP37, NUP93, NUSAP1, NXF1, NXN, OAT, OBSL1, OLA1, ORC2, ORC3, OSBPL3, OSBPL8,
OSGEP, OXSR1, P4HA1, PABPC1, PABPC4, PABPN1, PAFAH1B3, PAICS, PAK1, PAK2, PAK4, PAN2, PARP1, PARP4, PARVA, PARVB, PAXIP1, PBRM1, PCBP1, PCBP2, PCF11, PCM1, PCMT1, PCNT, PDC,
PDCD10, PDCD6, PDCD6IP, PDCL, PDHA1, PDHB, PDIA4, PDLIM7, PDPK1, PELO, PELP1, PES1, PFDN2, PFKL, PFKM, PFKP, PFN1, PGAM5, PGGT1B, PGRMC1, PHB1, PHB2, PHF3, PHF5A, PHGDH,
PI4KA, PICALM, PIGK, PIK3C2A, PIK3R2, PIK3R4, PIM1, PIN1, PKLR, PKM, PKN1, PKN2, PKP3, PLA1A, PLEC, PLK1, PLOD3, PLRG1, PMVK, PNN, PNO1, PNP, PNPLA6, POGZ, POLD1,
POLD2, POLD3, POLDIP2, POLDIP3, POLE, POLR1A, POLR1C, POLR1E, POLR1G, POLR2A, POLR2B, POLR2C, POLR2D, POLR2E, POLR2H, POLR2I, POLR3C, POLR3D, POLR3E, POLRMT, POP1, POTEKP, PPA1, PPARD, PPFIA1,
PPIA, PPID, PPIG, PPIH, PPIL1, PPIL4, PPL, PPM1A, PPM1B, PPM1D, PPP1CA, PPP1CB, PPP1CC, PPP1R10, PPP2CA, PPP2CB, PPP2R1A, PPP2R1B, PPP2R5C, PPP2R5E, PPP5C, PPP6C, PPP6R3, PPT1, PRCC,
PRDX1, PRDX2, PRDX6, PRKAA1, PRKAA2, PRKAB1, PRKAB2, PRKACA, PRKAG1, PRKAG2, PRKCA, PRKCD, PRKCSH, PRKDC, PRMT1, PRMT5, PRP4K, PRPF19, PRPF3, PRPF31, PRPF4, PRPF40A, PRPF6, PRPF8, PRRC2A,
PRRC2B, PRRC2C, PSMA1, PSMA2, PSMA3, PSMA4, PSMA5, PSMA6, PSMA7, PSMB1, PSMB2, PSMB3, PSMB4, PSMB5, PSMC1, PSMC2, PSMC3, PSMC4, PSMC5, PSMC6, PSMD1, PSMD11, PSMD12, PSMD13, PSMD2,
PSMD3, PSMD4, PSMD9, PSME3, PSME4, PSPC1, PSTPIP2, PTBP1, PTBP2, PTBP3, PTCD3, PTCH2, PTGES2, PTGES3, PTK2B, PTPN11, PTPN14, PTPN23, PTRH2, PUF60, PUM1, PUM2, PURA, PUS1, PUS7,
PUS7L, PWP1, PYCR1, PYCR3, QARS, QKI, RAB10, RAB1A, RAB1B, RAB35, RAB5C, RAB7A, RAC1, RAC2, RACGAP1, RACK1, RAD18, RAD21, RAD50, RAE1, RAF1, RALY, RAMAC, RAN, RANBP1,
RANBP2, RANGAP1, RAP1B, RAP2B, RARB, RARG, RARS1, RARS2, RASAL3, RAVER1, RBBP4, RBBP5, RBBP7, RBM10, RBM12, RBM14, RBM15, RBM17, RBM19, RBM22, RBM26, RBM27, RBM3, RBM39, RBM4,
RBM42, RBM45, RBM7, RBMX, RCC1, RCC2, RCN1, RCN2, RCOR1, RECQL, RFC1, RFC2, RFC3, RFC4, RFC5, RFX1, RFX5, RGS3, RHBDD2, RIF1, RIMBP2, RING1, RIOK1, RNF130, RNF17,
RNF2, RNF32-DT, RNGTT, RNH1, RNMT, ROCK1, ROCK2, RORA, RORB, RORC, RPA1, RPL10, RPL10A, RPL11, RPL12, RPL13, RPL13A, RPL14, RPL15, RPL17, RPL18, RPL18A, RPL19, RPL21, RPL22,
RPL23, RPL23A, RPL24, RPL26, RPL26L1, RPL27, RPL27A, RPL28, RPL29, RPL3, RPL30, RPL31, RPL32, RPL35, RPL35A, RPL36, RPL36A, RPL37, RPL37A, RPL38, RPL4, RPL5, RPL6, RPL7, RPL7A,
RPL8, RPLP0, RPLP1, RPLP2, RPN1, RPN2, RPP30, RPP38, RPS10, RPS11, RPS12, RPS13, RPS14, RPS15, RPS15A, RPS16, RPS17, RPS18, RPS19, RPS2, RPS20, RPS21, RPS23, RPS24, RPS25,
RPS26, RPS27, RPS27L, RPS28, RPS29, RPS3, RPS3A, RPS4X, RPS5, RPS6, RPS6KA1, RPS6KA3, RPS6KA4, RPS6KA6, RPS6KB2, RPS7, RPS8, RPS9, RPSA, RRBP1, RRP12, RRS1, RSL1D1, RTCA, RTCB,
RTRAF, RUVBL1, RUVBL2, RXRB, S100A10, S100A11, S100A7, S100A8, S100A9, SACK1H, SAFB2, SAG, SAR1B, SARS1, SART1, SART3, SCAF11, SCAF8, SCAP, SCO2, SCRIB, SCYL2, SDCBP, SDF2L1, SDF4,
SDHA, SDHB, SEC22B, SEC23A, SEC23B, SEC24C, SEC31A, SEC31B, SEC61A1, SEC61B, SEH1L, SENP3, SEPTIN2, SEPTIN7, SEPTIN9, SERBP1, SERPINB12, SET, SETX, SF1, SF3A1, SF3A2, SF3A3, SF3B1, SF3B2,
SF3B3, SF3B4, SF3B5, SFI1, SFPQ, SGK1, SGPL1, SHC1, SHMT2, SHOC2, SHROOM3, SIK2, SIK3, SIN3A, SIRT7, SKIC3, SKIC8, SKP1, SLC16A1, SLC1A3, SLC1A5, SLC25A1, SLC25A10, SLC25A11, SLC25A12,
SLC25A13, SLC25A19, SLC25A21, SLC25A22, SLC25A3, SLC25A33, SLC25A4, SLC25A5, SLC25A6, SLC2A1, SLC39A7, SLC3A2, SLC7A5, SLIRP, SLIT2, SLTM, SMAD6, SMARCA2, SMARCA4, SMARCA5, SMARCAD1, SMARCAL1, SMARCB1, SMARCC1, SMARCC2,
SMARCD1, SMARCE1, SMC1A, SMC2, SMC3, SMC4, SMCHD1, SMN2, SMURF2, SNAPC4, SND1, SNRNP200, SNRNP40, SNRNP70, SNRPA, SNRPA1, SNRPB2, SNRPC, SNRPD1, SNRPD2, SNRPD3, SNRPE, SNRPF, SNU13, SNUPN,
SNW1, SNX12, SNX2, SNX3, SOX15, SPATS2L, SPEN, SPIN1, SPR, SPTAN1, SPTBN1, SPTLC1, SPTLC2, SQOR, SQSTM1, SREK1, SRI, SRM, SRP14, SRP19, SRP54, SRP68, SRP72, SRP9, SRPK1,
SRPRA, SRPRB, SRRM1, SRRM2, SRRT, SRSF1, SRSF11, SRSF2, SRSF3, SRSF4, SRSF5, SRSF6, SRSF7, SRSF9, SSB, SSBP1, SSR1, SSR3, SSR4, SSRP1, SSUH2, STAB1, STAG1, STAG2, STAT1,
STAT2, STAT3, STAT5B, STAU1, STIP1, STK10, STK24, STK3, STK33, STK38, STK38L, STK4, STMN1, STOM, STON2, STRAP, STT3A, STUB1, STXBP5, SUB1, SUCLG1, SUGT1, SUMO1, SUMO2, SUMO3,
SUMO4, SUPT16H, SUPT4H1, SUPT5H, SUPV3L1, SURF4, SYK, SYMPK, SYNCRIP, SYNE1, TADA2A, TAF12, TAF15, TAF5L, TAF9, TAGLN2, TANC2, TANK, TAOK1, TARDBP, TARS1, TARS2, TBC1D15, TBK1, TBKBP1,
TBL1XR1, TCEAL1, TCERG1, TCOF1, TCP1, TDRD5, TECR, TFAM, TFB2M, TFE3, TFG, TGFB1, TGFBR2, TGM3, THAP1, THBS1, THOC1, THOC2, THRAP3, THRB, TIA1, TIAL1, TICAM2, TIMM13, TIMM23,
TIMM50, TIMMDC1, TJP1, TLN1, TLN2, TMED1, TMED10, TMED2, TMED7, TMED9, TMEM109, TMEM214, TMEM33, TMOD3, TMPO, TNFAIP2, TNFRSF14, TNIK, TNK1, TNK2, TNNI1, TNPO1, TNRC6B, TOE1, TOMM22,
TOMM34, TOMM70, TOP1, TOP2A, TOR1AIP2, TOX4, TP53, TP53BP1, TPR, TPX2, TRAF6, TRAFD1, TRAP1, TRIM11, TRIM21, TRIM25, TRIM28, TRIM29, TRIP12, TRIP13, TRMT112, TRMT1L, TRMT2A, TRMT6, TRMT61A,
TRRAP, TRUB1, TSG101, TSLIG3A, TSLIG3B, TSN, TSR1, TTC27, TTC4, TTC9C, TTK, TTLL12, TTN, TUBA1A, TUBA1B, TUBA1C, TUBA3C, TUBA3E, TUBA4A, TUBB, TUBB1, TUBB2B, TUBB3, TUBB4A, TUBB4B,
TUBB6, TUBG1, TUBGCP2, TUBGCP3, TUBGCP4, TUFM, TWF1, TXN, TYMS, U2AF1, U2AF2, U2SURP, UBA5, UBA52, UBAP2L, UBB, UBC, UBE2M, UBE2N, UBE2NL, UBE2O, UBE2Q1, UBE2S, UBE3C, UBL4A,
UBL5, UBN1, UBR2, UBR4, UBR5, UCHL5, UCK2, UFL1, UHRF1, ULK2, ULK3, UMPS, UNC45A, UPF1, UPF2, USO1, USP10, USP11, USP24, USP3, USP34, USP39, USP48, USP7, USP9X,
UTP14A, UTP18, UTP3, UTRN, VAMP8, VAPA, VARS1, VASP, VCAM1, VCL, VCP, VDAC1, VDAC2, VDAC3, VDR, VIM, VPS33A, VPS33B, VPS35, VPS36, VPS51, VRK1, VTA1, VTN, WAPL,
WDR18, WDR33, WDR36, WDR45, WDR5, WDR6, WDR77, WDTC1, WIPI2, WIZ, WRNIP1, WWP1, WWP2, XAB2, XPO1, XPO5, XPO6, XPOT, XRCC1, XRCC5, XRCC6, XRN1, XRN2, YARS1, YARS2,
YBEY, YBX1, YBX3, YEATS4, YES1, YLPM1, YTHDC2, YTHDF2, YTHDF3, YWHAB, YWHAE, YWHAG, YWHAQ, YWHAZ, YY1, ZBTB7C, ZC3H11A, ZC3H15, ZC3H4, ZC3HAV1, ZC3HC1, ZCCHC3, ZCCHC8, ZFP91, ZFR,
ZNF121, ZNF281, ZNF326, ZNF638, ZNF787, ZRANB2, ZYX
